SORBS2 (Homo sapiens): relations recorded in curated interaction databases

SORBS2 interacts with AAGAB (IntAct) [PMID 28877994]; AAK1 (IntAct) [PMID 28877994]; AASDHPPT (IntAct) [PMID 28877994]; ABI1 (IntAct/BioGRID) [PMID 32296183]; ABL1 (BioGRID/HPRD) [PMID 9211900, 12475393, 18559503]; ABL2 (BioGRID/HPRD) [PMID 9211900]; ABLIM1 (IntAct) [PMID 28877994]; ACAA1 (IntAct) [PMID 28877994]; ACAT1 (IntAct) [PMID 28877994]; ACLY (IntAct) [PMID 28877994]; ACTB (IntAct/BioGRID) [PMID 26496610]; ACTC1 (IntAct) [PMID 28877994]; ACTG1 (IntAct) [PMID 28877994]; ACTL8 (IntAct) [PMID 28877994]; ACTN1 (IntAct/BioGRID) [PMID 16125169, 28877994]; ACTN4 (IntAct/BioGRID) [PMID 25910212, 28877994]; ACTR1A (IntAct) [PMID 28877994]; ACTR2 (IntAct) [PMID 28877994]; ACTR3 (IntAct) [PMID 28877994]; ADA (IntAct) [PMID 28877994]; ADAM15 (IntAct/BioGRID/HPRD) [PMID 16374509]; ADAM9 (IntAct) [PMID 25825872]; ADD1 (IntAct) [PMID 28877994]; ADD3 (IntAct) [PMID 28877994]; ADRM1 (IntAct) [PMID 28877994].
SORBS2 interacts with AFDN (BioGRID/HPRD) [PMID 10521485]; AGO2 (IntAct) [PMID 28877994]; AHCY (IntAct) [PMID 28877994]; AHNAK (IntAct) [PMID 28877994]; AHSA1 (IntAct) [PMID 28877994]; AIMP1 (IntAct) [PMID 28877994]; AIMP2 (IntAct) [PMID 28877994]; AKT1 (HPRD) [PMID 15784622]; AKT2 (BioGRID) [PMID 21988832]; ALDOA (IntAct) [PMID 28877994]; ALPG (IntAct) [PMID 28877994]; ALPI (IntAct) [PMID 28877994]; ANLN (IntAct/BioGRID) [PMID 26496610]; ANXA2 (IntAct) [PMID 28877994]; ANXA7 (IntAct) [PMID 28877994]; AP1B1 (IntAct) [PMID 28877994]; AP1G1 (IntAct) [PMID 28877994]; AP1M1 (IntAct) [PMID 28877994]; AP1M2 (IntAct) [PMID 28877994]; AP2A1 (IntAct) [PMID 28877994]; AP2A2 (IntAct) [PMID 28877994]; AP2B1 (IntAct) [PMID 28877994]; AP2M1 (IntAct) [PMID 28877994]; APOBEC3F (IntAct) [PMID 28877994]; APOE (IntAct) [PMID 28877994].
SORBS2 interacts with ARFGAP1 (IntAct) [PMID 28877994]; ARPC1A (IntAct) [PMID 28877994]; ARPC1B (IntAct/BioGRID) [PMID 28877994, 36380368]; ARPC2 (IntAct) [PMID 28877994]; ASH2L (IntAct) [PMID 28877994]; ATP1A1 (IntAct) [PMID 28877994]; ATP1B3 (IntAct) [PMID 28877994]; ATP6AP1 (IntAct) [PMID 28877994]; ATP6V0A1 (IntAct) [PMID 28877994]; ATP6V0D1 (IntAct) [PMID 28877994]; ATP6V1A (IntAct) [PMID 28877994]; ATP6V1C1 (IntAct) [PMID 28877994]; ATPAF2 (IntAct/BioGRID) [PMID 25416956, 25910212]; ATXN2L (IntAct) [PMID 28877994]; AURKA (IntAct) [PMID 28877994]; BAD (HPRD) [PMID 15784622]; BAG3 (BioGRID) [PMID 23824909]; BAG5 (IntAct) [PMID 28877994]; BASP1 (IntAct) [PMID 28877994]; BCKDK (IntAct/BioGRID) [PMID 30021884]; BIN1 (IntAct) [PMID 28877994]; BMP2K (IntAct) [PMID 28877994]; BOD1L1 (IntAct) [PMID 28877994]; BST2 (IntAct) [PMID 28877994]; BUB3 (IntAct) [PMID 28877994].
SORBS2 interacts with BZW1 (IntAct) [PMID 28877994]; C10orf88 (IntAct) [PMID 28877994]; C1QBP (IntAct) [PMID 28877994]; C1orf198 (IntAct) [PMID 28877994]; C1orf35 (IntAct) [PMID 28877994]; CADM1 (IntAct) [PMID 28877994]; CALCOCO1 (IntAct) [PMID 28877994]; CALCOCO2 (IntAct) [PMID 28877994]; CALD1 (IntAct) [PMID 28877994]; CALR (IntAct) [PMID 28877994]; CAPRIN1 (IntAct) [PMID 28877994]; CAPZA1 (IntAct) [PMID 28877994]; CAPZA2 (IntAct/BioGRID) [PMID 26496610, 28877994]; CASK (IntAct) [PMID 28877994]; CBL (BIND/BioGRID/HPRD) [PMID 12475393, 15128873]; CBLB (IntAct/BioGRID) [PMID 32296183]; CCAR2 (IntAct) [PMID 28877994]; CCNY (IntAct) [PMID 28877994]; CCT3 (IntAct) [PMID 28877994]; CCT5 (IntAct) [PMID 28877994]; CCT6A (IntAct) [PMID 28877994]; CCT8 (IntAct) [PMID 28877994]; CD2AP (IntAct) [PMID 28877994]; CD55 (IntAct) [PMID 28877994]; CDCA3 (IntAct) [PMID 28877994].
SORBS2 interacts with CDH1 (IntAct) [PMID 28877994]; CEBPA (IntAct) [PMID 28877994]; CEP63 (IntAct) [PMID 35709258]; CFL1 (IntAct) [PMID 28877994]; CGN (IntAct) [PMID 28877994]; CHMP4B (IntAct/BioGRID) [PMID 28877994, 31586073]; CHORDC1 (IntAct) [PMID 28877994]; CIAO1 (IntAct) [PMID 28877994]; CIAPIN1 (IntAct) [PMID 28877994]; CIT (BioGRID) [PMID 31586073]; CKAP4 (IntAct) [PMID 28877994]; CKB (IntAct) [PMID 28877994]; CLDND1 (IntAct) [PMID 28877994]; CLINT1 (IntAct) [PMID 28877994]; CLNS1A (IntAct) [PMID 28877994]; CLTA (IntAct) [PMID 28877994]; CLTB (IntAct) [PMID 28877994]; CLTC (IntAct/BioGRID) [PMID 26496610, 28877994]; CLU (IntAct) [PMID 28877994]; CMAS (IntAct) [PMID 28877994]; CNN2 (IntAct) [PMID 28877994]; CNN3 (IntAct) [PMID 28877994]; CNP (IntAct) [PMID 28877994]; CNTN4 (IntAct) [PMID 28877994]; COBL (IntAct) [PMID 28877994].
SORBS2 interacts with COBLL1 (IntAct) [PMID 28877994]; COPG1 (IntAct) [PMID 28877994]; COPS3 (IntAct) [PMID 28877994]; COPS4 (IntAct) [PMID 28877994]; CORO1B (IntAct) [PMID 28877994]; CORO1C (IntAct) [PMID 28877994]; CPNE1 (IntAct) [PMID 28877994]; CPSF3 (IntAct) [PMID 28877994]; CRACD (IntAct) [PMID 28877994]; CRKL (IntAct) [PMID 28877994]; CSNK1A1 (IntAct) [PMID 28877994]; CSNK1D (IntAct) [PMID 28877994]; CSNK1G3 (IntAct) [PMID 28877994]; CSNK2A1 (IntAct) [PMID 28877994]; CTBP1 (IntAct) [PMID 31041561]; CTNNA1 (IntAct/BioGRID) [PMID 28877994, 34079125]; CTNNB1 (IntAct/BioGRID) [PMID 28877994, 34079125]; CTNND1 (IntAct) [PMID 28877994]; CTTN (IntAct) [PMID 28877994]; CXADR (IntAct) [PMID 28877994]; CXXC1 (IntAct) [PMID 28877994]; DAB2 (IntAct) [PMID 28877994]; DBN1 (IntAct/BioGRID) [PMID 26496610, 28877994]; DCAF7 (IntAct) [PMID 28877994]; DCP1A (IntAct) [PMID 28877994].
SORBS2 interacts with DCP1B (IntAct) [PMID 28877994]; DCUN1D3 (IntAct) [PMID 28877994]; DDX1 (IntAct) [PMID 28877994]; DDX17 (IntAct) [PMID 28877994]; DDX20 (IntAct) [PMID 28877994]; DDX21 (IntAct) [PMID 28877994]; DDX3X (IntAct) [PMID 28877994]; DDX41 (IntAct) [PMID 28877994]; DDX42 (IntAct) [PMID 28877994]; DDX5 (IntAct) [PMID 28877994]; DDX6 (IntAct) [PMID 28877994]; DENND1A (IntAct) [PMID 28877994]; DHCR7 (IntAct) [PMID 28877994]; DHPS (IntAct) [PMID 28877994]; DHX15 (IntAct) [PMID 28877994]; DICER1 (IntAct) [PMID 28877994]; DLG1 (IntAct) [PMID 28877994]; DLGAP1 (BioGRID/HPRD) [PMID 10521485]; DLGAP2 (HPRD) [PMID 10521485]; DLGAP4 (IntAct/BioGRID/HPRD) [PMID 10521485, 32296183]; DLST (IntAct) [PMID 28877994]; DNAJA1 (IntAct) [PMID 28877994]; DNAJA2 (IntAct) [PMID 28877994]; DNAJA3 (IntAct) [PMID 28877994]; DNAJB1 (IntAct) [PMID 28877994].
SORBS2 interacts with DNAJB11 (IntAct) [PMID 28877994]; DNAJB12 (IntAct) [PMID 28877994]; DNAJB2 (IntAct) [PMID 28877994]; DNMBP (IntAct) [PMID 28877994]; DPP4 (IntAct) [PMID 28877994]; DRG1 (IntAct) [PMID 28877994]; DSG2 (IntAct) [PMID 28877994]; DSP (IntAct) [PMID 28877994]; EDC3 (IntAct) [PMID 28877994]; EDC4 (IntAct) [PMID 28877994]; EEF1A1 (IntAct) [PMID 28877994]; EEF1D (IntAct) [PMID 28877994]; EEF1G (IntAct) [PMID 28877994]; EEF2 (IntAct) [PMID 28877994]; EFS (IntAct/BioGRID) [PMID 25416956, 32296183]; EGFR (IntAct/BioGRID) [PMID 20029029, 31980649]; EHD1 (IntAct) [PMID 28877994]; EIF2S1 (IntAct) [PMID 28877994]; EIF3A (IntAct) [PMID 28877994]; EIF3B (IntAct) [PMID 28877994]; EIF3D (IntAct) [PMID 28877994]; EIF3G (IntAct) [PMID 28877994]; EIF3H (IntAct/BioGRID) [PMID 28877994, 32296183]; EIF3I (IntAct) [PMID 28877994]; EIF3J (IntAct) [PMID 28877994].
SORBS2 interacts with EIF3M (IntAct) [PMID 28877994]; EIF4A1 (IntAct) [PMID 28877994]; EIF4A3 (IntAct) [PMID 28877994]; EIF4B (IntAct) [PMID 28877994]; EIF4ENIF1 (IntAct) [PMID 28877994]; ELAVL1 (IntAct) [PMID 28877994]; EMD (IntAct) [PMID 28877994]; EML4 (IntAct) [PMID 28877994]; EMP2 (IntAct) [PMID 28877994]; EPB41L1 (IntAct) [PMID 28877994]; EPB41L2 (IntAct) [PMID 28877994]; EPB41L5 (IntAct) [PMID 28877994]; EPCAM (IntAct) [PMID 28877994]; EPN1 (IntAct) [PMID 28877994]; EPN3 (IntAct) [PMID 28877994]; EPRS1 (IntAct) [PMID 28877994]; EPS15 (IntAct) [PMID 28877994]; EPS15L1 (IntAct) [PMID 28877994]; EPS8L2 (IntAct) [PMID 28877994]; EPSTI1 (IntAct) [PMID 28877994]; ERAL1 (IntAct) [PMID 28877994]; ERLIN1 (IntAct) [PMID 28877994]; ERLIN2 (IntAct) [PMID 28877994]; ERP44 (IntAct) [PMID 28877994]; EXOSC7 (IntAct) [PMID 28877994].
SORBS2 interacts with EXOSC8 (IntAct) [PMID 28877994]; EZR (IntAct) [PMID 28877994]; FAM221A (IntAct) [PMID 28877994]; FARP1 (IntAct) [PMID 28877994]; FASN (IntAct) [PMID 28877994]; FAT1 (BioGRID) [PMID 28129444]; FBXO22 (IntAct) [PMID 28877994]; FCHO2 (IntAct) [PMID 28877994]; FDFT1 (IntAct) [PMID 28877994]; FH (IntAct) [PMID 28877994]; FLII (IntAct) [PMID 28877994]; FLNA (IntAct/BioGRID) [PMID 26496610, 28877994]; FLOT1 (BIND/IntAct/BioGRID/HPRD) [PMID 15128873, 28877994]; FLOT2 (IntAct) [PMID 28877994]; FMNL2 (IntAct) [PMID 28877994]; FMR1 (IntAct) [PMID 28877994]; FN3K (IntAct) [PMID 28877994]; FOLR1 (IntAct) [PMID 28877994]; FUS (IntAct) [PMID 28877994]; FXR1 (IntAct) [PMID 28877994]; G3BP1 (IntAct) [PMID 28877994]; G3BP2 (IntAct) [PMID 28877994]; GAK (IntAct) [PMID 28877994]; GANAB (IntAct) [PMID 28877994]; GAPDH (IntAct) [PMID 28877994].
SORBS2 interacts with GDI2 (IntAct) [PMID 28877994]; GEMIN2 (IntAct) [PMID 28877994]; GEMIN4 (IntAct) [PMID 28877994]; GEMIN5 (IntAct) [PMID 28877994]; GEMIN8 (IntAct) [PMID 28877994]; GGH (IntAct) [PMID 28877994]; GIPC1 (IntAct) [PMID 28877994]; GJA1 (IntAct) [PMID 28877994]; GLDC (IntAct) [PMID 28877994]; GLG1 (IntAct) [PMID 28877994]; GLRX3 (IntAct) [PMID 28877994]; GNA11 (IntAct) [PMID 28877994]; GNA13 (IntAct) [PMID 28877994]; GNAI2 (IntAct) [PMID 28877994]; GNAI3 (IntAct) [PMID 28877994]; GNAQ (IntAct) [PMID 28877994]; GNAS (IntAct) [PMID 28877994]; GNB1 (IntAct) [PMID 28877994]; GNB2 (IntAct) [PMID 28877994]; GNPDA1 (IntAct) [PMID 28877994]; GOLGA2 (IntAct/BioGRID) [PMID 32296183]; GPC1 (IntAct) [PMID 28877994]; GPC3 (IntAct) [PMID 28877994]; GPRC5A (IntAct) [PMID 28877994]; GPRC5C (IntAct) [PMID 28877994].
SORBS2 interacts with GSN (IntAct) [PMID 28877994]; GTF2I (IntAct) [PMID 28877994]; GULP1 (IntAct) [PMID 28877994]; H1-2 (IntAct) [PMID 28877994]; H1-5 (IntAct) [PMID 28877994]; HADHA (IntAct) [PMID 28877994]; HADHB (IntAct) [PMID 28877994]; HCFC1 (IntAct) [PMID 28877994]; HDAC2 (BioGRID) [PMID 30737378]; HDLBP (IntAct) [PMID 28877994]; HELZ (IntAct) [PMID 28877994]; HIP1 (IntAct) [PMID 28877994]; HLA-A (IntAct) [PMID 28877994]; HNRNPA0 (IntAct) [PMID 28877994]; HNRNPA1 (IntAct) [PMID 28877994]; HNRNPA2B1 (IntAct) [PMID 28877994]; HNRNPA3 (IntAct) [PMID 28877994]; HNRNPAB (IntAct) [PMID 28877994]; HNRNPC (IntAct) [PMID 28877994]; HNRNPD (IntAct) [PMID 28877994]; HNRNPDL (IntAct) [PMID 28877994]; HNRNPF (IntAct) [PMID 28877994]; HNRNPH3 (IntAct) [PMID 28877994]; HNRNPK (IntAct) [PMID 28877994]; HNRNPL (IntAct) [PMID 28877994].
SORBS2 interacts with HNRNPM (IntAct) [PMID 28877994]; HSD17B4 (IntAct) [PMID 28877994]; HSDL2 (IntAct) [PMID 28877994]; HSP90AA1 (IntAct) [PMID 28877994]; HSP90AB1 (IntAct) [PMID 28877994]; HSP90B1 (IntAct) [PMID 28877994]; HSPA1A (IntAct) [PMID 28877994]; HSPA1B (IntAct) [PMID 28877994]; HSPA5 (IntAct) [PMID 28877994]; HSPA8 (IntAct) [PMID 28877994]; HSPA9 (IntAct) [PMID 28877994]; HSPBP1 (IntAct) [PMID 28877994]; HSPD1 (IntAct) [PMID 28877994]; HSPH1 (IntAct) [PMID 28877994]; HYCC1 (IntAct) [PMID 28877994]; IARS1 (IntAct) [PMID 28877994]; IDH1 (IntAct) [PMID 28877994]; IGF2BP1 (IntAct) [PMID 28877994]; IGF2BP2 (IntAct) [PMID 28877994]; IGF2BP3 (IntAct) [PMID 28877994]; ILF2 (IntAct) [PMID 28877994]; INPP5A (IntAct) [PMID 28877994]; IQGAP1 (IntAct/BioGRID) [PMID 26496610, 28877994]; ITM2B (IntAct) [PMID 28877994]; JUP (IntAct) [PMID 28877994].
SORBS2 interacts with KCTD3 (IntAct) [PMID 28877994]; KHDRBS1 (IntAct) [PMID 28877994]; KHSRP (IntAct) [PMID 28877994]; KIF14 (BioGRID) [PMID 31586073]; KIF5B (IntAct) [PMID 28877994]; KIN (IntAct) [PMID 28877994]; KPNA1 (IntAct) [PMID 28877994]; KPNA3 (IntAct) [PMID 28877994]; KPNB1 (IntAct) [PMID 28877994]; LACTB (IntAct) [PMID 28877994]; LAD1 (IntAct) [PMID 28877994]; LARP1 (IntAct) [PMID 28877994]; LASP1 (IntAct) [PMID 28877994]; LDHA (IntAct) [PMID 28877994]; LDHB (IntAct) [PMID 28877994]; LGALS8 (IntAct) [PMID 28877994]; LIMA1 (IntAct/BioGRID) [PMID 26496610, 28877994]; LIMCH1 (IntAct) [PMID 28877994]; LMNA (IntAct) [PMID 28877994]; LMNB1 (IntAct) [PMID 28877994]; LMO7 (IntAct) [PMID 28877994]; LRPAP1 (IntAct) [PMID 28877994]; LRPPRC (IntAct) [PMID 28877994]; LRRC59 (IntAct) [PMID 28877994]; LSM11 (IntAct) [PMID 28877994].
SORBS2 interacts with LSM14A (IntAct) [PMID 28877994]; LUZP1 (IntAct) [PMID 28877994]; LZTS2 (BioGRID) [PMID 29395067]; MALSU1 (IntAct) [PMID 28877994]; MAP4 (IntAct) [PMID 28877994]; MAP7D2 (IntAct) [PMID 28877994]; MAPK1 (IntAct) [PMID 28877994]; MAPK14 (IntAct) [PMID 28877994]; MAPRE1 (IntAct/BioGRID) [PMID 26496610]; MARCKS (IntAct) [PMID 28877994]; MARCKSL1 (IntAct) [PMID 28877994]; MATR3 (IntAct) [PMID 28877994]; MBP (HPRD) [PMID 15784622]; MCM3 (IntAct) [PMID 28877994]; MCM5 (IntAct) [PMID 28877994]; MDH1 (IntAct) [PMID 28877994]; MDH2 (IntAct) [PMID 28877994]; MDM2 (BioGRID) [PMID 21988832]; MED4 (IntAct) [PMID 28877994]; MFGE8 (IntAct) [PMID 28877994]; MICALL1 (IntAct) [PMID 28877994]; MISP (IntAct) [PMID 28877994]; MOCOS (IntAct) [PMID 28877994]; MOV10 (IntAct) [PMID 28877994]; MPRIP (IntAct) [PMID 28877994].
SORBS2 interacts with MSI2 (IntAct) [PMID 28877994]; MTUS1 (IntAct) [PMID 28877994]; MTUS2 (IntAct) [PMID 28877994]; MVP (IntAct) [PMID 28877994]; MYH9 (IntAct/BioGRID) [PMID 26496610, 28877994]; MYL12B (IntAct) [PMID 28877994]; MYL6 (IntAct) [PMID 28877994]; MYO18A (IntAct/BioGRID) [PMID 26496610, 28877994]; MYO1B (IntAct) [PMID 28877994]; MYO1C (IntAct/BioGRID) [PMID 26496610]; MYO1D (IntAct) [PMID 28877994]; MYO6 (IntAct) [PMID 28877994]; MYOF (IntAct) [PMID 28877994]; NACA (IntAct) [PMID 28877994]; NAGK (IntAct) [PMID 28877994]; NAP1L1 (IntAct) [PMID 28877994]; NAPA (IntAct) [PMID 28877994]; NAPG (IntAct) [PMID 28877994]; NCBP1 (IntAct) [PMID 28877994]; NCK1 (HPRD) [PMID 15784622]; NCK2 (IntAct/BioGRID/HPRD) [PMID 15784622, 25416956]; NCL (IntAct) [PMID 28877994]; NDE1 (IntAct) [PMID 28877994]; NDUFS2 (IntAct) [PMID 28877994]; NECAP1 (IntAct) [PMID 28877994].
SORBS2 interacts with NHERF2 (IntAct) [PMID 28877994]; NPM1 (IntAct) [PMID 28877994]; NR1H2 (IntAct/BioGRID) [PMID 21900206]; NSF (IntAct) [PMID 28877994]; NUDC (IntAct) [PMID 28877994]; NUFIP2 (IntAct) [PMID 28877994]; NUMB (IntAct) [PMID 28877994]; NWD1 (IntAct) [PMID 28877994]; OAS1 (IntAct) [PMID 28877994]; OAT (IntAct) [PMID 28877994]; OCLN (IntAct) [PMID 28877994]; OCRL (IntAct) [PMID 25107275, 28877994]; OGT (IntAct) [PMID 28877994]; OLA1 (IntAct) [PMID 28877994]; OSBPL8 (IntAct) [PMID 28877994]; P4HB (IntAct) [PMID 28877994]; PA2G4 (IntAct) [PMID 28877994]; PABPC1 (IntAct) [PMID 28877994]; PACSIN2 (IntAct) [PMID 28877994]; PAICS (IntAct) [PMID 28877994]; PAK1 (HPRD) [PMID 15784622]; PAK2 (IntAct/HPRD) [PMID 16374509]; PALLD (IntAct/BioGRID) [PMID 16125169]; PALM (IntAct) [PMID 28877994]; PALM2AKAP2 (IntAct) [PMID 28877994].
SORBS2 interacts with PALM3 (IntAct) [PMID 28877994]; PALS1 (IntAct) [PMID 28877994]; PATL1 (IntAct) [PMID 28877994]; PAWR (IntAct) [PMID 28877994]; PBXIP1 (IntAct) [PMID 28877994]; PCBP1 (IntAct) [PMID 28877994]; PCBP2 (IntAct) [PMID 28877994]; PCNA (IntAct) [PMID 28877994]; PCYT1A (IntAct) [PMID 28877994]; PDHA1 (IntAct) [PMID 28877994]; PDLIM1 (IntAct) [PMID 28877994]; PDLIM2 (IntAct) [PMID 28877994]; PGD (IntAct) [PMID 28877994]; PGK1 (IntAct) [PMID 28877994]; PHB2 (IntAct) [PMID 28877994]; PHGDH (IntAct) [PMID 28877994]; PICALM (IntAct) [PMID 28877994]; PIK3C2A (IntAct) [PMID 28877994]; PKM (HPRD) [PMID 15128873]; PLBD1 (IntAct) [PMID 28877994]; PLEKHA7 (IntAct) [PMID 28877994]; PLEKHG3 (IntAct) [PMID 28877994]; PLIN3 (IntAct) [PMID 28877994]; PLS1 (IntAct) [PMID 28877994]; PLS3 (IntAct) [PMID 28877994].
SORBS2 interacts with PNN (IntAct) [PMID 28877994]; POLDIP2 (IntAct) [PMID 28877994]; PON2 (IntAct) [PMID 28877994]; POTEE (IntAct) [PMID 28877994]; PPA1 (IntAct) [PMID 28877994]; PPL (IntAct) [PMID 28877994]; PPME1 (IntAct) [PMID 28877994]; PPP1CA (IntAct) [PMID 28877994]; PPP1CB (IntAct/BioGRID) [PMID 26496610, 28877994]; PPP1CC (BioGRID) [PMID 30344098]; PPP1R12A (IntAct) [PMID 28877994]; PPP1R9B (IntAct) [PMID 28877994]; PPP2CB (IntAct) [PMID 28877994]; PPP2R1A (IntAct) [PMID 28877994]; PRKACA (IntAct) [PMID 28877994]; PRKAG1 (IntAct) [PMID 28877994]; PRMT1 (IntAct) [PMID 28877994]; PRMT5 (IntAct) [PMID 28877994]; PROCR (IntAct) [PMID 28877994]; PRPSAP2 (IntAct) [PMID 28877994]; PRSS8 (IntAct) [PMID 28877994]; PSMC5 (IntAct) [PMID 28877994]; PSMC6 (IntAct) [PMID 28877994]; PSMD11 (IntAct) [PMID 28877994]; PSMD13 (IntAct) [PMID 28877994].
SORBS2 interacts with PSMD6 (IntAct) [PMID 28877994]; PSMD7 (IntAct) [PMID 28877994]; PTBP1 (IntAct) [PMID 28877994]; PTK2B (BIND/BioGRID/HPRD) [PMID 15128873]; PTPN12 (BioGRID) [PMID 18559503]; PURA (IntAct) [PMID 28877994]; QARS1 (IntAct) [PMID 28877994]; QPRT (IntAct) [PMID 28877994]; RAE1 (IntAct) [PMID 28877994]; RAI14 (IntAct) [PMID 28877994]; RALBP1 (IntAct) [PMID 28877994]; RALY (IntAct) [PMID 28877994]; RARS1 (IntAct) [PMID 28877994]; RBBP5 (IntAct) [PMID 28877994]; RBM4 (IntAct) [PMID 28877994]; RCN1 (IntAct) [PMID 28877994]; RDX (IntAct) [PMID 28877994]; REPS1 (IntAct) [PMID 28877994]; RFC4 (IntAct) [PMID 28877994]; RNH1 (IntAct) [PMID 28877994]; RP2 (IntAct) [PMID 28877994]; RPL4 (IntAct) [PMID 28877994]; RPL5 (IntAct) [PMID 28877994]; RPL6 (IntAct) [PMID 28877994]; RPL9 (BioGRID/HPRD) [PMID 16169070].
SORBS2 interacts with RPL9P7 (BioGRID/HPRD) [PMID 16169070]; RPL9P8 (BioGRID/HPRD) [PMID 16169070]; RPLP0 (IntAct) [PMID 28877994]; RPN1 (IntAct) [PMID 28877994]; RPRD1B (IntAct) [PMID 28877994]; RPSA (IntAct) [PMID 28877994]; RRBP1 (IntAct) [PMID 28877994]; RSPRY1 (IntAct) [PMID 28877994]; RTF2 (IntAct) [PMID 28877994]; SAFB (IntAct) [PMID 28877994]; SDC4 (IntAct) [PMID 28877994]; SEC13 (IntAct) [PMID 28877994]; SEC23A (IntAct) [PMID 28877994]; SEC23B (IntAct) [PMID 28877994]; SEC24C (IntAct) [PMID 28877994]; SEH1L (IntAct) [PMID 28877994]; SEMA6A (IntAct/BioGRID/HPRD) [PMID 12421765]; SEMA7A (IntAct) [PMID 28877994]; SEPHS1 (IntAct) [PMID 28877994]; SEPTIN2 (IntAct) [PMID 28877994]; SEPTIN7 (IntAct) [PMID 28877994]; SERPINB1 (IntAct) [PMID 28877994]; SERPINH1 (IntAct) [PMID 28877994]; SET (IntAct) [PMID 28877994]; SETD1A (IntAct) [PMID 28877994].
SORBS2 interacts with SF1 (IntAct) [PMID 28877994]; SFN (IntAct/BioGRID) [PMID 15778465, 36931259]; SFPQ (IntAct) [PMID 28877994]; SGF29 (IntAct) [PMID 28877994]; SGTA (IntAct) [PMID 28877994]; SH2D4A (IntAct/BioGRID) [PMID 25416956]; SH3GL1 (IntAct) [PMID 28877994]; SH3KBP1 (IntAct) [PMID 28877994]; SH3RF1 (BioGRID) [PMID 32296183]; SHANK3 (IntAct/BioGRID) [PMID 21653829]; SHKBP1 (IntAct) [PMID 28877994]; SIPA1L3 (IntAct) [PMID 28877994]; SLBP (IntAct) [PMID 28877994]; SLC2A1 (IntAct) [PMID 28877994]; SLC2A3 (IntAct) [PMID 28877994]; SLC3A2 (IntAct) [PMID 28877994]; SMN1 (IntAct) [PMID 28877994]; SMN2 (IntAct) [PMID 28877994]; SMPDL3B (IntAct) [PMID 28877994]; SMTN (IntAct) [PMID 28877994]; SNRNP70 (IntAct) [PMID 28877994]; SNW1 (IntAct) [PMID 28877994]; SNX27 (BioGRID) [PMID 34315543]; SNX9 (IntAct) [PMID 28877994]; SOCS7 (IntAct/BioGRID) [PMID 32296183].
SORBS2 interacts with SORBS1 (IntAct) [PMID 28877994]; SORBS3 (IntAct) [PMID 28877994]; SORD (IntAct) [PMID 28877994]; SPECC1 (IntAct) [PMID 28877994]; SPECC1L (IntAct) [PMID 28877994]; SPINT1 (IntAct) [PMID 28877994]; SPTAN1 (IntAct) [PMID 28877994]; SPTBN1 (IntAct) [PMID 28877994]; SQSTM1 (IntAct) [PMID 28877994]; SRC (IntAct) [PMID 28877994]; SRRM2 (IntAct) [PMID 28877994]; SRRT (IntAct) [PMID 28877994]; SSB (IntAct) [PMID 28877994]; SSR1 (IntAct) [PMID 28877994]; STARD10 (IntAct) [PMID 28877994]; STOML2 (IntAct) [PMID 28877994]; STON2 (IntAct) [PMID 28877994]; STRAP (IntAct) [PMID 28877994]; STUB1 (IntAct) [PMID 28877994]; STX3 (IntAct) [PMID 28877994]; SUGP1 (IntAct) [PMID 28877994]; SUGT1 (IntAct) [PMID 28877994]; SUZ12 (BioGRID) [PMID 24457600]; SYNCRIP (IntAct) [PMID 28877994]; SYNE3 (BioGRID) [PMID 34079125].
SORBS2 interacts with SYNJ1 (IntAct/HPRD) [PMID 11292345, 28877994]; SYNPO (IntAct/BioGRID) [PMID 26496610, 28877994]; TALDO1 (IntAct) [PMID 28877994]; TARDBP (IntAct) [PMID 28877994]; TBC1D2 (IntAct) [PMID 28877994]; TBC1D4 (IntAct) [PMID 28877994]; TBL1XR1 (IntAct) [PMID 28877994]; TBL2 (IntAct) [PMID 28877994]; TCEA1 (IntAct) [PMID 28877994]; TCOF1 (IntAct) [PMID 28877994]; TEPSIN (IntAct/BioGRID) [PMID 32296183]; TFG (IntAct) [PMID 28877994]; TFRC (IntAct) [PMID 28877994]; THG1L (IntAct) [PMID 28877994]; THOC6 (IntAct) [PMID 28877994]; TIMM50 (IntAct) [PMID 28877994]; TJP1 (IntAct) [PMID 28877994]; TJP2 (IntAct) [PMID 28877994]; TJP3 (IntAct) [PMID 28877994]; TMEM43 (IntAct) [PMID 28877994]; TMOD1 (IntAct) [PMID 28877994]; TMOD3 (IntAct) [PMID 28877994]; TMPO (IntAct) [PMID 28877994]; TNKS1BP1 (IntAct) [PMID 28877994]; TNRC6A (IntAct) [PMID 28877994].
SORBS2 interacts with TNRC6B (IntAct) [PMID 28877994]; TOM1 (IntAct) [PMID 28877994]; TOMM40 (IntAct) [PMID 28877994]; TPM1 (IntAct) [PMID 28877994]; TRAF4 (BIND/HPRD) [PMID 12023963]; TRIM28 (IntAct) [PMID 28877994]; TRIOBP (IntAct) [PMID 28877994]; TUBA1B (IntAct) [PMID 28877994]; TUFM (IntAct) [PMID 28877994]; TWF1 (IntAct) [PMID 28877994]; TWF2 (IntAct) [PMID 28877994]; UACA (IntAct) [PMID 28877994]; UBB (IntAct) [PMID 28877994]; UBXN1 (IntAct) [PMID 28877994]; UNC45A (IntAct) [PMID 28877994]; USP5 (IntAct) [PMID 28877994]; USP7 (IntAct) [PMID 28877994]; VCL (IntAct/BioGRID/HPRD) [PMID 10521485, 28877994]; VCP (IntAct) [PMID 28877994]; VIL1 (IntAct) [PMID 28877994]; VIRMA (BioGRID) [PMID 29507755]; VPS26A (IntAct) [PMID 28877994]; VPS37B (IntAct) [PMID 28877994]; VPS37C (IntAct/BioGRID) [PMID 25416956, 32296183]; VTA1 (IntAct) [PMID 28877994].
SORBS2 interacts with WAS (IntAct/BioGRID) [PMID 25416956]; WASF1 (IntAct/BioGRID) [PMID 11130076, 18559503]; WASL (IntAct/BioGRID) [PMID 32296183]; WDR1 (IntAct) [PMID 28877994]; WDR18 (IntAct) [PMID 28877994]; WDR5 (IntAct) [PMID 28877994]; WDR77 (IntAct) [PMID 28877994]; WDR82 (IntAct) [PMID 28877994]; XRCC1 (IntAct) [PMID 28877994]; XRCC5 (IntAct) [PMID 28877994]; XRCC6 (IntAct) [PMID 28877994]; XRN1 (IntAct) [PMID 28877994]; XRN2 (IntAct) [PMID 28877994]; YAP1 (IntAct) [PMID 28877994]; YBX1 (IntAct) [PMID 28877994]; YES1 (IntAct) [PMID 28877994]; YWHAB (IntAct/BioGRID) [PMID 24255178, 36931259]; YWHAE (IntAct/BioGRID/HPRD) [PMID 16189514, 25416956, 28877994, 36931259]; YWHAG (IntAct/BioGRID) [PMID 36931259]; YWHAH (IntAct/BioGRID) [PMID 36931259]; YWHAQ (IntAct/BioGRID) [PMID 36931259]; YWHAZ (IntAct/BioGRID) [PMID 15161933, 21988832, 36931259]; ZBED1 (IntAct) [PMID 28877994]; ZBTB18 (IntAct) [PMID 35800763]; ZCCHC3 (IntAct) [PMID 28877994].
SORBS2 interacts with ZNF703 (IntAct) [PMID 28877994]; ZRANB1 (BioGRID) [PMID 35944360].
SORBS2 is in a complex with CBL (CORUM) [PMID 15128873]; PTK2B (CORUM) [PMID 15128873].